# 17893858-Table3b

Organism: Homo sapiens
Source: Harmonizome dataset GeneSigDB Published Gene Signatures
Set type: PubMedID
Association: gene-PubMedID associations by PubMedID of publication reporting gene signature
Measurement: association by data aggregation

Genes (67):
AIM2 ANGPT1 ATP7B BST2 C3 CASP4 CDA CDSN CHMP3 CHURC1 CPA4 CXCL14 DIP2B DMKN DNAJC1 DSG3 DYNC1I1 F2RL1 FAM13C GATA3 GBX2 GNG11 HTR7 IFI44L IFI6
IFIT1 IFITM1 IFITM3 IL13 IL13RA1 ITGA10 ITGA9 ITPR2 JAM2 KCNJ8 KCTD12 KLK10 KLK11 KLK6 LRP11 LY6G6C LY96 MAN1A1 MFAP3L MFNG MMP1 MMP13 MSR1 MX2 NPTX1
OAS2 PFN2 PHACTR2 POPDC3 PPID PRKACA PRKCG PYGL RELN SACK1A SCEL SLC16A2 SPRR1B ST3GAL6 SYT7 TPP2 VGLL1

Study: PMID:17893858
Link: http://genesigdb.org/genesigdb/signaturedetail.jsp?signatureId=17893858-Table3b
